# WAY-601447

Organism: Homo sapiens
Source: Probes & Drugs

Targets (11):
- SKA: biochemical pActivity 4.77
- MAPT (microtubule associated protein tau): biochemical pActivity 4.75
- ATM (ATM serine/threonine kinase): biochemical pActivity 4.7
- HPGD (15-hydroxyprostaglandin dehydrogenase): biochemical pActivity 5.0
- ALDH1A1 (aldehyde dehydrogenase 1 family member A1): biochemical pActivity 4.95
- GLA (galactosidase alpha): biochemical pActivity 4.45
- GAA (alpha glucosidase): biochemical pActivity 4.5
- KDM4E (lysine demethylase 4E): biochemical pActivity 4.6
- M1AAP: biochemical pActivity 4.21
- IMPA1 (inositol monophosphatase 1): biochemical pActivity 5.2
- LMNA (lamin A/C): biochemical pActivity 4.45
